# structural constituent of tooth enamel

Organism: Xenopus tropicalis
Source: Gene Ontology annotations
Aspect: molecular function
Evidence codes: IBA biological aspect of ancestor; IEA electronic annotation

The action of a molecule that contributes to the structural integrity of tooth enamel.

Genes annotated directly (2):
- ambn (ameloblastin): enables, IEA
- amelx (amelogenin X-linked): enables, IBA

Identifier: GO:0030345
Parent terms: is a extracellular matrix structural constituent conferring compression resistance
